positive regulation of keratinocyte proliferation
Mus musculus, Gene Ontology annotations

Any process that increases the rate, frequency or extent of keratinocyte proliferation. Keratinocyte proliferation is the multiplication or reproduction of keratinocytes, resulting in the expansion of a cell population.

Identifier: GO:0010838
Parent terms: is a regulation of keratinocyte proliferation; is a positive regulation of epithelial cell proliferation
Regulates: positively regulates keratinocyte proliferation
Aspect: biological process
Evidence codes: IDA direct assay; IEA electronic annotation; IGI genetic interaction; IMP mutant phenotype; ISO sequence orthology; ISS sequence or structural similarity

Genes annotated directly (17):
- Cdh3 (cadherin 3): involved in, IEA; ISO
- Extl3 (exostosin-like glycosyltransferase 3): involved in, IDA PMID:22727489; IEA; ISO
- Fgf10 (fibroblast growth factor 10): acts upstream of or within, IMP (occurs in epidermis basal layer; positively regulates keratinocyte proliferation) PMID:10984614 | involved in, IEA; ISO
- Fgf7 (fibroblast growth factor 7): involved in, IEA; ISO
- Has2 (hyaluronan synthase 2): involved in, ISO; IEA
- Il17a (interleukin 17A): acts upstream of or within, ISO
- Lrg1 (leucine-rich alpha-2-glycoprotein 1): acts upstream of, ISO
- Mdk (midkine): involved in, ISS; IEA; ISO
- Notch2 (notch 2): involved in, ISS; IEA; ISO
- Reg3a (regenerating islet-derived 3 alpha): acts upstream of or within, ISO | involved in, IDA PMID:22727489; ISO
- Reg3g (regenerating islet-derived 3 gamma): involved in, IDA PMID:22727489
- Stxbp4 (syntaxin binding protein 4): involved in, IEA; ISO
- Tgm1 (transglutaminase 1, K polypeptide): involved in, ISS; ISO
- Tincr (TINCR ubiquitin domain containing): involved in, IMP PMID:34351912
- Trp63 (transformation related protein 63): acts upstream of or within, IGI with Kdf1 (occurs in skin; positively regulates keratinocyte proliferation) PMID:24075906
- Twist2 (twist basic helix-loop-helix transcription factor 2): acts upstream of or within, IMP (positively regulates keratinocyte proliferation) PMID:20574024
- Yap1 (yes-associated protein 1): involved in, IDA PMID:25668240; IDA PMID:32369015
